# glioma susceptibility 9

Organism: Homo sapiens
Source: GenCC gene-disease validity submissions

Genes (1):
- POT1 (protection of telomeres 1): limited (autosomal dominant, Ambry Genetics)

Identifier: MONDO:0014695
